# regulation of p38MAPK cascade

Organism: Canis lupus familiaris
Source: Gene Ontology annotations
Aspect: biological process
Evidence codes: IEA electronic annotation

Any process that modulates the frequency, rate or extent of p38MAPK cascade.

Genes annotated directly (3):
- AGER (advanced glycosylation end-product specific receptor): involved in, IEA
- DAB2IP (DAB2 interacting protein): involved in, IEA
- PHLPP1 (PH domain and leucine rich repeat protein phosphatase 1): involved in, IEA

Further genes annotated to more specific terms (20):
BMP4, CYLD, DLG1, DSC2, DSG3, DUSP1, DUSP10, EZR, GADD45A, HAND2, LEP, MAP3K4, MFHAS1, MINK1, PTPN22, RELL1, RELL2, SPHK1, SPI1, STK39

Identifier: GO:1900744
Synonyms: regulation of p38 cascade; regulation of p38 MAPK cascade
Parent terms: is a regulation of MAPK cascade
Regulates: regulates p38MAPK cascade
Child terms with annotated genes: positive regulation of p38MAPK cascade (13); negative regulation of p38MAPK cascade (7)
